cellular response to ionizing radiation (GO:0071479)
Caenorhabditis elegans, WormEnrichr library GO Biological Process AutoRIF Predicted zscore

Set type: genes predicted for the term from their co-expression with genes already linked to it

Genes (200):
rod-1, heri-1, apc-1, Y37H2A.7, K11H3.4, wago-1, set-24, rict-1, F23D12.2, ztf-1, zyg-9, him-17, F52C6.3, bath-14, aap-1, fbxa-198, secs-1, polq-1, R10H10.7, W06A11.4, F45F2.10, memi-1, hrde-1, ZK973.1, Y37H2A.18,
scc-1, icp-1, spd-5, M116.5, T11G6.5, tdpt-1, dom-3, Y57A10A.4, F55A12.5, sinh-1, K12D12.5, mre-11, hira-1, fbxa-197, F26F2.7, F55A11.4, herd-1, memi-2, smgl-2, C50E3.5, plk-1, C08F8.3, msh-6, lotr-1, pgap-1,
htp-3, snpc-4, klp-19, tbc-2, deps-1, C09D4.4, pold-1, sqv-5, nos-1, dgk-4, B0511.12, H04D03.2, C30G12.6, npp-10, sumv-1, R05H10.3, npp-21, npp-6, npp-15, npp-14, H05L14.2, xnd-1, K09E3.7, puf-8, K06B9.4,
pole-1, C50B6.3, K09D9.12, mip-1, bltp-2, snpc-1.2, smc-4, mip-2, gld-3, duo-3, ulp-1, bath-11, xpf-1, mes-4, rrf-3, npp-3, C16C8.12, ztf-20, rpap-2, pid-5, D1044.6, C16C8.16, rev-3, nmy-2, aspm-1,
mel-28, R119.1, clk-2, mut-7, wdr-5.3, btf-1, F26G1.1, met-2, msh-2, R11D1.1, rcor-1, hrpk-2, sin-3, orc-1, athp-2, bath-34, rga-3, W06B4.1, gsox-1, sep-1, rad-50, C49F5.6, sun-1, brf-1, cpb-3,
dog-1, K05C4.4, T24D1.2, trr-1, C50F2.2, bath-12, glp-1, C16A11.3, B0001.2, ints-2, coh-3, C27F2.7, fcd-2, eri-1, ztf-8, gly-14, cku-70, bath-19, ints-7, apc-17, cfp-1, smc-6, hcp-1, gon-4, Y57A10A.1,
ubr-5, set-5, bath-2, citk-2, C18H2.2, wee-1.3, rad-54.L, Y35H6.3, ani-1, rmh-1, ythc-2, C28A5.1, Y119C1A.1, orc-4, Y53C10A.1, gldr-2, coh-4, F01G4.4, tbcd-1, rtel-1, ego-1, trcs-2, hpo-40, M01F1.8, him-1,
oops-1, zim-3, fem-3, athp-1, aka-1, dna-2, isw-1, ints-1, tim-1, Y43E12A.3, kin-18, T26A5.2, nfx-1, dsb-2, lex-1, fbxa-206, bath-7, daf-18, R06C7.2, supr-1, nefr-1, duo-1, smc-5, F46B6.5, C32D5.10
